# histone H3K9 dimethyltransferase activity

Organism: Rattus norvegicus
Source: Gene Ontology annotations
Aspect: molecular function
Evidence codes: ISO sequence orthology

Catalysis of the reaction: L-lysyl9-[histone H3] + 2 S-adenosyl-L-methionine = 2 H+ + N6,N6-dimethyl-L-lysyl9-[histone H3] + 2 S-adenosyl-L-homocysteine. This reaction is the successive addition of two methyl groups to the unmethylated lysine residue at position 9 of histone H3, producing histone H3K9me2.

Genes annotated directly (2):
- Ehmt1 (euchromatic histone lysine methyltransferase 1): enables, ISO
- Setdb1 (SET domain bifurcated histone lysine methyltransferase 1): enables, ISO

Identifier: GO:0140942
Synonyms: histone H3K9 dimethylase activity; histone H3K9 mono/dimethylase activity; histone lysine N-dimethyltransferase activity (H3-K9 specific)
Parent terms: is a histone H3K9 methyltransferase activity
